Herbaspirillum seropedicae: curated Gene Ontology annotations
Source: UniProt-GOA
Evidence codes: IMP mutant phenotype

positive regulation of DNA-templated transcription (biological process, GO:0045893)
- nifA (Nif-specific regulatory protein): involved in, IMP PMID:12597891
